Organism: Rattus norvegicus
Source: Gene Ontology annotations
Aspect: biological process
Evidence codes: ISO sequence orthology

Genes annotated directly (2):
- Gal (galanin and GMAP prepropeptide): acts upstream of or within, ISO
- Zfx (zinc finger protein X-linked): acts upstream of or within, ISO

Further genes annotated to more specific terms (20):
Nr3c1, Gnaq, Oxtr, Mbd2, Drd1, Pten, Crebrf, Npas1, Oprk1, Avp, Hcn1, Oxt, Npas3, Fev, Kalrn, Crhbp, Prl, Avpr1a, Brinp1, Dbh

GO term: parental behavior
A reproductive behavior in which a parent cares for and rears offspring.
Identifier: GO:0060746
Parent terms: is a reproductive behavior
Child terms with annotated genes: maternal behavior (20)
